Organism: Pseudomonas aeruginosa PAO1
Source: Gene Ontology annotations
Aspect: biological process
Evidence codes: IBA biological aspect of ancestor

Genes annotated directly (3):
- dnaQ (DNA polymerase III subunit epsilon): involved in, IBA
- polB (DNA polymerase II): involved in, IBA
- rnt (ribonuclease T): involved in, IBA

GO term: DNA replication proofreading
Correction of replication errors by DNA polymerase using a 3'-5' exonuclease activity.
Identifier: GO:0045004
Parent terms: is a DNA repair; is a DNA-templated DNA replication maintenance of fidelity
